Gene list: FCERI mediated Ca+2 mobilization
Species: Homo sapiens
Database: Harmonizome dataset Reactome Pathways 2014
Link: http://www.reactome.org/PathwayBrowser/#/R-HSA-2871809
Set type: pathway

Genes (59):
IGLV4-60, LAT, IGLC7, ITPR1, IGLV3-25, PPP3CB, IGLC2, VAV2, BTK, NFATC2, PPP3R1, NFATC3, CALM1, IGLV4-3, GRB2, IGLV2-11, LYN, IGLC3, GRAP2, IGLV2-18, TXK, VAV3, IGLC1, IGKV4-1, IGLV7-43,
IGLV3-12, ITPR2, PPP3CA, IGLC6, IGKC, IGLV5-37, IGLV2-23, NFATC1, IGLV3-22, TEC, IGLV3-16, IGLV7-46, SYK, IGLV1-36, PLCG1, ITK, IGLV10-54, IGLV4-69, IGHV7-81, IGLV11-55, SOS1, IGLV1-40, IGLV1-44, VAV1, ITPR3,
PLCG2, IGHE, IGLV3-27, IGLV8-61, IGLV5-45, LCP2, SHC1, IGKV1-5, IGLV2-33
